Rab GDP-dissociation inhibitor activity
Homo sapiens, miEAA, miRPathDB GO Molecular function mature

microRNAs (1):
hsa-miR-222-3p
